# regulation of systemic arterial blood pressure by vasopressin (GO:0001992)

Organism: Mus musculus
Source: miEAA, GO Annotations indirect mature

microRNAs (18):
mmu-miR-1187, mmu-miR-185-5p, mmu-miR-297a-5p, mmu-miR-3473a, mmu-miR-466a-5p, mmu-miR-466d-5p, mmu-miR-466e-5p, mmu-miR-466h-5p, mmu-miR-466i-5p, mmu-miR-466j, mmu-miR-466k, mmu-miR-466l-5p, mmu-miR-466m-5p, mmu-miR-466n-5p, mmu-miR-466p-5p, mmu-miR-5098, mmu-miR-669m-5p, mmu-miR-882
